macrophage migration
Canis lupus familiaris, Gene Ontology annotations

The orderly movement of a macrophage from one site to another.

Identifier: GO:1905517
Parent terms: is a mononuclear cell migration; is a myeloid leukocyte migration
Child terms with annotated genes: macrophage chemotaxis (6)
Aspect: biological process
Evidence codes: IEA electronic annotation

Genes annotated directly (1):
- CCR2 (C-C motif chemokine receptor 2): involved in, IEA

Further genes annotated to more specific terms (6):
LGALS3, CXCL17, CKLF, TAFA4, EDNRB, CORO1C
